Organism: Mus musculus
Source: miEAA, miRWalk GO mature

microRNAs (1):
mmu-miR-297a-5p

microRNA set: GO0060455 negative regulation of gastric acid secretion
